Organism: Homo sapiens
Source: Harmonizome dataset GO Cellular Component Annotations
Set type: cellular component
Association: gene-cellular component associations from curated gene annotations
Measurement: association by literature curation

Genes (8):
- DNAJC5 (DnaJ heat shock protein family (Hsp40) member C5)
- GAD1 (glutamate decarboxylase 1)
- GAD2 (glutamate decarboxylase 2)
- HSPA8 (heat shock protein family A (Hsp70) member 8)
- RAB3A (RAB3A, member RAS oncogene family)
- SLC32A1 (solute carrier family 32 member 1)
- SYT1 (synaptotagmin 1)
- VAMP2 (vesicle associated membrane protein 2)

Gene list: clathrin-sculpted gamma-aminobutyric acid transport vesicle membrane
The lipid bilayer surrounding a clathrin-sculpted gamma-aminobutyric acid transport vesicle. (Gene Ontology, GO_0061202)
Link: http://amigo.geneontology.org/amigo/term/GO:0061202
